regulation of fungal-type cell wall (1->3)-alpha-glucan biosynthetic process
Schizosaccharomyces pombe, Gene Ontology annotations

Any process that modulates the frequency, rate or extent of the chemical reactions and pathways resulting in the formation of (1->3)-alpha glucans, compounds composed of glucose residues linked by (1->3)-alpha-D-glucosidic bonds, found in fungal-type cell walls, including those of ascospores.

Identifier: GO:0070610
Synonyms: regulation of fungal type cell wall 1,3-alpha-glucan biosynthetic process; regulation of fungal-type cell wall 1,3-alpha-glucan anabolism; regulation of fungal-type cell wall 1,3-alpha-glucan biosynthesis; regulation of fungal-type cell wall 1,3-alpha-glucan formation; regulation of fungal-type cell wall 1,3-alpha-glucan synthesis; regulation of fungal-type cell wall alpha-1,3-glucan anabolism
Parent terms: is a regulation of fungal-type cell wall biogenesis; is a regulation of cell wall (1->3)-alpha-glucan biosynthetic process
Regulates: regulates fungal-type cell wall (1->3)-alpha-glucan biosynthetic process
Aspect: biological process
Evidence codes: IGI genetic interaction; IMP mutant phenotype

Genes annotated directly (4):
- pck2 (protein kinase C Pck2): involved in, IMP PMID:11102532
- rga2 (putative Rho-type GTPase-activating protein Rga2): involved in, IMP PMID:18793338
- rho1 (Rho family GTPase Rho1): involved in, IMP PMID:11102532
- rho2 (Rho family GTPase Rho2): involved in, IGI with pck2 PMID:11102532
